TSR1 (Homo sapiens): relations recorded in curated interaction databases

TSR1 interacts with ABCE1 (BioGRID) [PMID 35271311]; ADARB1 (BioGRID) [PMID 32433965]; ANLN (BioGRID) [PMID 31586073]; ARHGAP24 (BioGRID) [PMID 36168627]; ASCC3 (HPRD) [PMID 17000644]; ATXN2 (HPRD) [PMID 17000644]; ATXN2L (HPRD) [PMID 17000644]; AURKB (IntAct/BioGRID) [PMID 32707033]; BAP1 (BioGRID) [PMID 35446349]; BARD1 (BioGRID) [PMID 22990118]; BICD2 (BioGRID) [PMID 28718761]; BLK (BioGRID) [PMID 33961781]; BMPR2 (BioGRID) [PMID 7791754]; BRD4 (BioGRID) [PMID 31239290, 32416067]; BRD7 (BioGRID) [PMID 30940648]; BUD23 (BioGRID) [PMID 35271311]; BYSL (IntAct/BioGRID) [PMID 22863883, 26186194, 28514442, 33961781, 35271311]; BZW1 (BioGRID) [PMID 35831314]; CAND1 (IntAct/BioGRID) [PMID 21145461]; CAPRIN1 (BioGRID) [PMID 35831314]; CAPZB (BioGRID) [PMID 35271311]; CBX3 (BioGRID) [PMID 34079125]; CBX8 (IntAct/BioGRID) [PMID 21282530]; CCT2 (BioGRID) [PMID 35271311]; CCT4 (BioGRID) [PMID 35271311].
TSR1 interacts with CCT6A (BioGRID) [PMID 35271311]; CCT8 (BioGRID) [PMID 35271311]; CDC14B (IntAct/BioGRID) [PMID 27880917]; CDK2AP1 (IntAct/BioGRID) [PMID 26496610]; CENPA (BioGRID) [PMID 34079125]; CENPQ (IntAct/BioGRID) [PMID 26496610]; CEP19 (IntAct/BioGRID) [PMID 26638075]; CGAS (BioGRID) [PMID 30471916]; CHD3 (BioGRID) [PMID 28977666]; CHD4 (BioGRID) [PMID 28977666, 35831314]; CIC (BioGRID) [PMID 29844126]; CIDEB (IntAct/BioGRID) [PMID 32296183]; CIT (BioGRID) [PMID 31586073]; CLK3 (HPRD) [PMID 17000644]; CLNS1A (BioGRID) [PMID 35271311]; COPS3 (BioGRID) [PMID 35831314]; COPS5 (BioGRID) [PMID 35831314]; CSNK1D (BioGRID) [PMID 35271311]; CSNK1G2 (IntAct/BioGRID) [PMID 32707033]; CSNK2A1 (BioGRID) [PMID 35271311]; CSNK2A2 (IntAct/BioGRID) [PMID 32707033, 35271311]; CTCF (BioGRID) [PMID 35831314]; CUL3 (BioGRID) [PMID 35563538]; CYB5B (BioGRID) [PMID 26344197]; DCTN1 (IntAct/BioGRID) [PMID 26638075, 34079125].
TSR1 interacts with DDB2 (HPRD) [PMID 17000644]; DDRGK1 (BioGRID) [PMID 32807901]; DDX10 (BioGRID) [PMID 35271311]; DDX18 (BioGRID) [PMID 26344197]; DDX21 (BioGRID) [PMID 35271311]; DEK (BioGRID) [PMID 35831314]; DHX37 (BioGRID) [PMID 35271311]; DNAJA1 (BioGRID) [PMID 35831314]; DNAJA2 (BioGRID) [PMID 35831314]; DNAJB4 (BioGRID) [PMID 33957083]; DNAJB6 (BioGRID) [PMID 33957083]; DNAJC1 (BioGRID) [PMID 33957083]; DNAJC2 (BioGRID) [PMID 33957083]; DNAJC9 (BioGRID) [PMID 33957083]; DOT1L (BioGRID) [PMID 35850772]; DRG1 (BioGRID) [PMID 35271311]; DYRK2 (IntAct/BioGRID) [PMID 32707033]; ECPAS (BioGRID) [PMID 22863883]; EEF1G (BioGRID) [PMID 35831314]; EFTUD2 (BioGRID) [PMID 28515276]; EIF1B (IntAct/BioGRID) [PMID 17353931]; EIF3I (BioGRID) [PMID 35831314]; EML4 (BioGRID) [PMID 35831314]; EP300 (BioGRID) [PMID 33742100]; EPPK1 (BioGRID) [PMID 22939629].
TSR1 interacts with ESR1 (IntAct/BioGRID) [PMID 31527615]; ESR2 (BioGRID) [PMID 29509190]; FAM120A (BioGRID) [PMID 35831314]; FAM98A (HPRD) [PMID 17000644]; FAU (BioGRID) [PMID 22863883, 35271311]; FBL (IntAct/BioGRID) [PMID 29568061, 34079125]; FBXO6 (BioGRID) [PMID 22268729]; FBXW7 (BioGRID) [PMID 33658012]; FLII (BioGRID) [PMID 35831314]; FMR1 (IntAct) [PMID 32525608]; FNBP1 (BioGRID) [PMID 35831314]; FOXA1 (BioGRID) [PMID 27926873]; FTSJ3 (BioGRID) [PMID 24778252, 35271311]; FZR1 (BioGRID) [PMID 33306668]; G3BP2 (BioGRID) [PMID 35271311]; GABARAP (IntAct) [PMID 20562859]; GADD45GIP1 (BioGRID) [PMID 22939629]; GAR1 (BioGRID) [PMID 26344197]; GSK3A (BioGRID) [PMID 27684187]; H1-5 (IntAct/BioGRID) [PMID 30021884]; H2BC10 (IntAct/BioGRID) [PMID 25281560, 34079125]; H2BC4 (IntAct/BioGRID) [PMID 25281560, 34079125]; H2BC6 (IntAct/BioGRID) [PMID 25281560, 34079125]; H2BC7 (IntAct/BioGRID) [PMID 25281560, 34079125]; H2BC8 (IntAct/BioGRID) [PMID 25281560, 34079125].
TSR1 interacts with H3-3A (BioGRID) [PMID 35831314, 36089195]; H3-3B (BioGRID) [PMID 35831314, 36089195]; H3C1 (IntAct/BioGRID) [PMID 29568061, 36089195]; H3C10 (IntAct/BioGRID) [PMID 29568061, 36089195]; H3C11 (IntAct/BioGRID) [PMID 29568061, 36089195]; H3C12 (IntAct/BioGRID) [PMID 29568061, 36089195]; H3C2 (IntAct/BioGRID) [PMID 29568061, 36089195]; H3C3 (IntAct/BioGRID) [PMID 29568061, 36089195]; H3C4 (IntAct/BioGRID) [PMID 29568061, 36089195]; H3C6 (IntAct/BioGRID) [PMID 29568061, 36089195]; H3C7 (IntAct/BioGRID) [PMID 29568061, 36089195]; H3C8 (IntAct/BioGRID) [PMID 29568061, 36089195]; HABP4 (BioGRID) [PMID 28695742]; HDAC1 (BioGRID) [PMID 35831314]; HDGF (IntAct/BioGRID) [PMID 21907836]; HDGFL2 (BioGRID) [PMID 33961781]; HDLBP (BioGRID) [PMID 36244648]; HNRNPC (BioGRID) [PMID 35831314]; HNRNPH1 (BioGRID) [PMID 26760575]; HNRNPU (IntAct/BioGRID) [PMID 26496610, 35271311]; HSP90B1 (BioGRID) [PMID 26344197]; HULC (BioGRID) [PMID 32572027]; IBTK (IntAct/BioGRID) [PMID 26496610]; IFI16 (IntAct/BioGRID) [PMID 25665578, 25693804, 31665637]; ILF3 (BioGRID) [PMID 35271311].
TSR1 interacts with INO80B (BioGRID) [PMID 28561026]; INS (BioGRID) [PMID 32457219]; IPO5 (BioGRID) [PMID 35271311]; ITFG1 (BioGRID) [PMID 25437307]; JAZF1 (IntAct) [PMID 35016035]; JUN (IntAct) [PMID 25609649]; KBTBD7 (IntAct/BioGRID) [PMID 28514442, 33961781]; KPNA2 (BioGRID) [PMID 35831314]; KPNB1 (IntAct/BioGRID) [PMID 28514442, 33961781, 35271311]; LAMTOR3 (BioGRID) [PMID 22939629]; LARP7 (BioGRID) [PMID 26725010, 29845934]; LBX1 (HPRD) [PMID 17000644]; LIN28A (BioGRID) [PMID 24778252]; LMNA (BioGRID) [PMID 34079125]; LRPAP1 (HPRD) [PMID 17000644]; LRRFIP1 (BioGRID) [PMID 35831314]; LRRK2 (IntAct) [PMID 31046837]; LTV1 (IntAct/BioGRID) [PMID 26344197, 28514442, 33961781, 35271311]; LYAR (IntAct/BioGRID) [PMID 17353931]; LYN (BioGRID) [PMID 34079125]; MAFB (BioGRID) [PMID 31822558]; MAP3K14 (IntAct) [PMID 14743216]; MARK3 (IntAct/BioGRID) [PMID 32707033]; MAST1 (IntAct/BioGRID) [PMID 32707033]; MATR3 (BioGRID) [PMID 29511296].
TSR1 interacts with MCAT (HPRD) [PMID 17000644]; MEIS1 (HPRD) [PMID 17000644]; MEN1 (BioGRID) [PMID 35850772]; MEPCE (BioGRID) [PMID 29845934]; MOB3C (BioGRID) [PMID 37536630]; MRPL19 (BioGRID) [PMID 22939629]; MRPL2 (BioGRID) [PMID 26344197]; MRPL24 (BioGRID) [PMID 22939629]; MRPL32 (BioGRID) [PMID 22939629]; MRPL37 (BioGRID) [PMID 22939629]; MRPL38 (BioGRID) [PMID 22939629]; MRPL39 (BioGRID) [PMID 22939629]; MRPL40 (BioGRID) [PMID 22939629]; MRPL41 (BioGRID) [PMID 22939629]; MRPL44 (BioGRID) [PMID 22939629]; MRPL47 (BioGRID) [PMID 22939629]; MRPL50 (BioGRID) [PMID 22939629]; MRPL52 (BioGRID) [PMID 22939629]; MRPS26 (BioGRID) [PMID 22939629]; MYC (BioGRID) [PMID 30415952, 36424410]; MYH9 (BioGRID) [PMID 35831314]; MYLK (IntAct/BioGRID) [PMID 32707033]; NAP1L1 (BioGRID) [PMID 35271311]; NASP (BioGRID) [PMID 35831314]; NAT10 (BioGRID) [PMID 26344197].
TSR1 interacts with NCL (BioGRID) [PMID 27049334, 35271311]; NCOR2 (HPRD) [PMID 17000644]; NFX1 (BioGRID) [PMID 31059266]; NHLRC2 (BioGRID) [PMID 31594818]; NOB1 (BioGRID) [PMID 26344197, 35271311]; NOC4L (BioGRID) [PMID 35271311]; NOP14 (BioGRID) [PMID 35271311]; NOP56 (IntAct/BioGRID) [PMID 26496610, 34079125]; NPM1 (IntAct/BioGRID) [PMID 26496610]; NR2C2 (BioGRID) [PMID 30463901]; NTRK1 (BioGRID) [PMID 25921289]; NUAK1 (IntAct/BioGRID) [PMID 32707033]; NUFIP2 (HPRD) [PMID 17000644]; NUP153 (IntAct/BioGRID) [PMID 28514442, 33961781, 35271311]; OGDH (BioGRID/HPRD) [PMID 17000644, 22939629]; PAFAH1B1 (BioGRID) [PMID 34079125]; PARN (IntAct/BioGRID) [PMID 28514442, 35271311]; PBXIP1 (HPRD) [PMID 17000644]; PCNA (IntAct) [PMID 26030842]; PDIA5 (BioGRID) [PMID 24981860]; PHAX (BioGRID) [PMID 35831314]; PHB1 (BioGRID) [PMID 27025967]; PIH1D1 (BioGRID) [PMID 28515276]; PINX1 (IntAct) [PMID 17353931]; PLEKHA4 (BioGRID) [PMID 31091453].
TSR1 interacts with PML (HPRD) [PMID 17000644]; PNO1 (BioGRID) [PMID 22863883, 35271311]; POLR1B (BioGRID) [PMID 22939629, 26344197]; POLR1C (BioGRID) [PMID 22939629, 26344197]; POLR1D (BioGRID) [PMID 26344197]; POLR1G (BioGRID) [PMID 34079125]; POLR3A (BioGRID) [PMID 26344197]; POLR3B (BioGRID) [PMID 22939629, 26344197]; POLR3D (BioGRID) [PMID 26344197]; PPP1R12A (BioGRID) [PMID 35831314]; PPP6R3 (BioGRID) [PMID 35831314]; PRKAB1 (IntAct) [PMID 17353931]; PRKN (BioGRID) [PMID 35256949, 35509820]; PRM2 (BioGRID) [PMID 33961781]; PRP4K (BioGRID) [PMID 35831314]; PRPF4 (BioGRID) [PMID 35831314]; PRPF8 (BioGRID) [PMID 28515276]; PRR11 (BioGRID) [PMID 26186194]; PSKH1 (IntAct/BioGRID) [PMID 32707033]; PSME3 (BioGRID) [PMID 26186194]; PSPC1 (BioGRID) [PMID 35271311]; PTK2 (IntAct/BioGRID) [PMID 32707033]; PYHIN1 (BioGRID) [PMID 28077445]; PYM1 (BioGRID) [PMID 22863883]; RACK1 (BioGRID) [PMID 35271311].
TSR1 interacts with RAF1 (BioGRID) [PMID 36244648]; RANBP9 (BioGRID) [PMID 22863883]; RARA (BioGRID) [PMID 26496610]; RBM19 (BioGRID) [PMID 26344197]; RBM33 (HPRD) [PMID 17000644]; RBM39 (BioGRID) [PMID 35271311]; RBM42 (BioGRID) [PMID 35271311]; RBM8A (BioGRID) [PMID 35271311]; RBMS2 (BioGRID) [PMID 22939629]; RC3H1 (BioGRID) [PMID 30209976]; RC3H2 (BioGRID) [PMID 30209976]; RECQL4 (BioGRID) [PMID 29229926]; RHBDD2 (IntAct/BioGRID) [PMID 32296183]; RIGI (BioGRID) [PMID 32513696]; RIOK2 (BioGRID) [PMID 22939629, 26344197, 35271311]; RIOK3 (BioGRID) [PMID 35271311]; RLF (HPRD) [PMID 17000644]; RNF169 (IntAct) [PMID 21252943]; RO60 (BioGRID) [PMID 35831314]; RPA1 (BioGRID) [PMID 24332808]; RPA2 (BioGRID) [PMID 24332808]; RPA3 (BioGRID) [PMID 24332808]; RPL10 (IntAct/BioGRID) [PMID 26496610]; RPL31 (BioGRID) [PMID 34079125]; RPL5 (BioGRID) [PMID 35271311].
TSR1 interacts with RPS10 (BioGRID) [PMID 22863883]; RPS11 (BioGRID) [PMID 35271311]; RPS12 (BioGRID) [PMID 22863883]; RPS13 (BioGRID) [PMID 22863883, 33961781, 35271311]; RPS14 (IntAct/BioGRID) [PMID 22863883, 28514442, 33961781, 35271311]; RPS15 (BioGRID) [PMID 35271311]; RPS15A (BioGRID) [PMID 22863883, 35271311]; RPS16 (BioGRID) [PMID 22863883, 33961781, 35271311]; RPS17 (BioGRID) [PMID 35271311]; RPS18 (BioGRID) [PMID 22863883, 35271311]; RPS19 (BioGRID) [PMID 22863883, 33961781, 35271311, 35831314]; RPS2 (IntAct/BioGRID) [PMID 22863883, 26186194, 28514442, 35271311]; RPS20 (BioGRID) [PMID 22863883, 35271311]; RPS21 (BioGRID) [PMID 35271311]; RPS23 (BioGRID) [PMID 22863883, 35271311, 35831314]; RPS24 (BioGRID) [PMID 22863883, 34079125, 35271311]; RPS25 (BioGRID) [PMID 22863883, 35271311, 35831314]; RPS26 (BioGRID) [PMID 22863883]; RPS27 (BioGRID) [PMID 22863883]; RPS27L (BioGRID) [PMID 35271311]; RPS28 (BioGRID) [PMID 22863883, 35271311]; RPS29 (BioGRID) [PMID 22863883]; RPS3 (BioGRID) [PMID 22863883, 33961781, 35271311]; RPS3A (BioGRID) [PMID 22863883, 33961781, 35271311, 35831314]; RPS4X (BioGRID) [PMID 22863883, 22939629, 35271311].
TSR1 interacts with RPS5 (BioGRID) [PMID 22863883, 35271311]; RPS6 (IntAct/BioGRID) [PMID 22863883, 29568061, 33961781, 34079125, 35271311]; RPS6KA2 (BioGRID) [PMID 31678930]; RPS7 (BioGRID) [PMID 22863883, 26344197, 35271311]; RPS8 (BioGRID) [PMID 22863883, 33961781, 35271311]; RPS9 (BioGRID) [PMID 22863883, 35271311]; RPSA (BioGRID) [PMID 22863883, 26186194, 33961781, 35271311]; RPSA2 (BioGRID) [PMID 33961781]; RRP12 (IntAct/BioGRID) [PMID 26344197, 28514442, 33961781, 35271311]; RUVBL1 (BioGRID) [PMID 35831314]; SERBP1 (BioGRID) [PMID 22863883, 28695742]; SIRT7 (BioGRID) [PMID 22586326]; SLX9 (BioGRID) [PMID 35271311]; SMARCA5 (BioGRID) [PMID 35831314]; SMARCC1 (BioGRID) [PMID 35831314]; SMC4 (BioGRID) [PMID 35831314]; SMG7 (BioGRID) [PMID 29395067]; SMNDC1 (IntAct/BioGRID) [PMID 17353931]; SNRNP70 (BioGRID) [PMID 29802200]; SQSTM1 (BioGRID) [PMID 33545068]; SRP19 (BioGRID) [PMID 35271311]; SRP9 (BioGRID) [PMID 35271311]; SRSF1 (BioGRID) [PMID 33961781]; SSB (BioGRID) [PMID 35271311]; STAU1 (BioGRID) [PMID 30948266].
TSR1 interacts with SUB1 (BioGRID) [PMID 26344197, 35831314]; SUMO2 (BioGRID/HPRD) [PMID 17000644, 32786267]; SUMO3 (IntAct) [PMID 17000644]; SUZ12 (IntAct) [PMID 35016035]; SYK (IntAct/BioGRID) [PMID 32707033]; TARBP2 (BioGRID) [PMID 24778252]; TARDBP (BioGRID) [PMID 20020773]; TBK1 (BioGRID) [PMID 37506885]; TMEM177 (BioGRID) [PMID 22939629]; TNK2 (IntAct/BioGRID) [PMID 32707033]; TNPO1 (BioGRID) [PMID 35831314]; TNPO3 (BioGRID) [PMID 35831314]; TOMM40 (HPRD) [PMID 17000644]; TOP1 (BioGRID) [PMID 35271311]; TP53 (BioGRID) [PMID 32807901]; TRIM25 (BioGRID) [PMID 29117863]; TRIM31 (BioGRID) [PMID 34650049]; TRIM67 (BioGRID) [PMID 36215168]; TRIP10 (BioGRID) [PMID 35831314]; TUBA1B (BioGRID) [PMID 35831314]; U2AF2 (BioGRID) [PMID 35831314]; UBAC2 (BioGRID) [PMID 22939629]; UBE2A (BioGRID) [PMID 28031328]; UBE2O (BioGRID) [PMID 36273042]; UFL1 (BioGRID) [PMID 32807901].
TSR1 interacts with UQCRFS1 (BioGRID) [PMID 26344197]; USP15 (BioGRID) [PMID 35831314]; USP16 (BioGRID) [PMID 35271311]; USP9X (BioGRID) [PMID 35831314]; UTP14A (BioGRID) [PMID 35271311]; UTP4 (BioGRID) [PMID 34079125]; UVSSA (BioGRID) [PMID 32355176]; VARS1 (BioGRID) [PMID 35831314]; VCP (BioGRID) [PMID 35831314]; VPS16 (BioGRID) [PMID 22939629]; VWA8 (BioGRID) [PMID 35271311]; WDR26 (BioGRID) [PMID 22863883]; WDR5 (BioGRID) [PMID 33022573]; WWP2 (BioGRID) [PMID 31048545]; XPC (IntAct) [PMID 34591642]; YAP1 (BioGRID) [PMID 25796446]; YBX1 (IntAct) [PMID 25497084]; YES1 (BioGRID) [PMID 22939629]; YWHAZ (IntAct) [PMID 15161933]; ZBTB48 (IntAct/BioGRID) [PMID 28514442]; ZDHHC5 (IntAct) [PMID 31402609]; ZNF330 (BioGRID) [PMID 34079125]; ZRANB1 (BioGRID) [PMID 35944360].